Set: Obesity (part 2 of 2)
Species: Homo sapiens
Database: Harmonizome dataset DISEASES Text-mining Gene-Disease Association Evidence Scores 2025
Description: An eating-related disorder in which excess body fat has accumulated to such an extent that health may be negatively affected. It is commonly defined as a body mass index (weight divided by height squared) of 30 kg/m2 or higher.. A status with BODY WEIGHT that is grossly above the acceptable or desirable weight, usually due to accumulation of excess FATS in the body. The standards may vary with age, sex, genetic or cultural background. In the BODY MASS INDEX, a BMI greater than 30.0 kg/m2 is considered obese, and a BMI greater than 40.0 kg/m2 is considered morbidly obese (MORBID OBESITY). (Experimental Factor Ontology, EFO_0001073)
Set type: disease
Association: gene-disease associations from automated text-mining of biomedical literature
Measurement: association by text-mining

Genes, continued:
SOS2, YWHAQ, HSD17B2, DKK4, GRIP1, NLRX1, RXRB, TFB1M, MED12, CILP, PROKR1, XRCC1, DDX53, EFNB2, SLCO1B3, GPR85, ADORA2B, PLD1, GPS2, HILPDA, PAPPA2, TXNDC9, CRTC1, IL24, ADRA1B,
EFEMP1, IL13RA1, ACAD11, HRG, RNASE2, NPHP1, SLPI, GSTM3, BAD, H1-5, GRK4, TWIST2, ANK2, CPB1, GPR78, PGAM1, MRTFA, SLC18A3, TYMS, STAMBP, NONO, PIK3R3, GPR17, FLNC, WDR20,
DHRS9, NCEH1, ADH1C, KCNJ8, JAG2, UNK, OCA2, AS3MT, SELENBP1, PKHD1, RGS16, RAD51, C1R, SOX17, CYP4F3, DPT, SDHD, KDM4A, LTB, NLRC5, RNASE3, TOX3, HEY2, RCAN2, YME1L1,
HLA-DRA, P2RY13, ENTPD8, IL36RN, INPP5E, TUBGCP5, CRABP1, CYSLTR1, PRNP, AKR1C1, APOBEC1, FCER1G, FRS2, TNFRSF13C, ADIG, DPP8, NFIA, GPR61, NFKBIZ, APOC4, CCDC92, HIF1AN, ATP5IF1, ATP5MC1, FZD2,
SH2D3C, ALDH6A1, PTPN6, DEGS2, GPR83, C1QC, MYH9, CPA4, DGKD, S100A1, CUL4B, S1PR5, RTL1, CKMT1A, VAV1, ERN2, NDUFS1, PHLPP2, ENTPD3, DHODH, LDHC, LPGAT1, UTS2, CSK, KLK7,
SETD1A, PHC3, GABPA, SLC16A9, EEF2K, PPM1L, HMBS, RSAD2, CSNK2A2, DLAT, BACE2, SRSF1, JMJD1C, CREB5, ADH4, MVD, ARID2, MYH3, P2RX4, SULT1C3, PDE10A, TTPA, SYCP3, LATS1, CELA1,
XCL1, POR, ETFDH, CYP26B1, CAGE1, USP7, GSDMB, POU1F1, DISC1, DUSP3, RACK1, MARK2, TP53BP1, AGRN, PARP2, INHBE, GBE1, AGL, PSMB8, P4HTM, TOLLIP, GAS1, PANK1, PROK1, WARS2,
GYPA, SLC26A6, TNFRSF18, STMN1, RALY, OSMR, NCR2, ITIH5, RPE65, ICOSLG, THBS4, SELENOI, ASCL1, EIF2S3, SEMA6A, SEMA3B, PIK3R5, COL15A1, SENP1, UGP2, AMHR2, TAB2, VDAC2, CBLL1, TRAF1,
CACNA1H, OR6Y1, SLC45A2, SERBP1, PPM1B, AHI1, BCL2L2, FCGRT, CACNA1E, KCND3, ILRUN, HSPB7, SHOX, KDM5C, SUMO2, TJP3, GDF10, SLC17A3, PLAC8, PROS1, COX6A2, CREG1, NDUFV1, BCL11A, CLTRN,
PLD2, HKDC1, TFDP3, LYPLA1, TRPC4, COL9A1, OSCAR, SLC29A1, SEL1L, CERS3, TLN1, ARRDC4, OPRD1, CELF1, GJA4, PDK3, LGALS9C, HSD17B10, KCNE1, NDUFS2, PNPLA5, DACT3, GTPBP4, UQCRFS1, ITK,
LRP1B, ECI2, GPR12, BUB1B, GFM1, FZD1, RHBDF2, AKR1C2, CDA, SH2B2, EIF4B, HES1, ALDH3A2, PPA2, CD200R1, IL36R, CPA3, NR2F1, KCNJ5, PGRMC1, SCLT1, BMP5, SCG3, EIF4A2, HSPB6,
TMEM119, MYCN, VAMP8, S1PR4, MDK, RASD1, UHRF1, BAG3, LPAR2, MAP2K7, CRLS1, IFNL2, IFNGR2, SELENOK, FHL2, CHRNB4, SMURF1, DPYD, DDB1, RRAGB, ATP5PO, ATXN3L, TRA2B, WNK1, PTAFR,
MAN2C1, LGALS9B, FNIP1, SLC37A4, RNLS, STC2, GABBR2, EIF4A1, ACER1, NADSYN1, TUBB, GSTO1, ANK3, MCOLN1, ECHDC1, PTPRE, NIPA2, NOXA1, SMIM20, S100A10, IREB2, SPTB, CSNK1D, VAMP3, ENPP7,
NIPA1, APOF, HTN3, NQO2, NTHL1, SLC25A4, AMY1A, ACSBG2, ACR, CD48, P2RX3, SERPIND1, EPHB2, SLC2A14, COXFA4, KSR1, GPR6, NPHP4, SLC17A7, TNNT1, TNXB, IL13RA2, CLEC11A, HSD3B7, TNNI1,
FOLR1, TRIM21, CNDP2, PDZK1, HAAO, SHANK3, TMBIM4, GLRX2, UBD, BANF1, MSN, INSM2, CPEB1, ITIH3, ZFP57, CSRP3, IFIT3, ECI1, NSUN2, COL8A1, PDE7B, LRRC8A, EID1, H2AZ1, HNRNPU,
TCF15, TMPRSS6, SLC4A4, GABRA5, TCHH, NOXO1, NUAK2, NTRK3, AGO1, ATXN3, TBX6, AURKB, PFN1, LRP10, PPP2CA, PCTP, CEPT1, SRSF2, CDK9, SLC52A2, CSNK1A1, NLRP2, SEMA3C, SLC2A7, CHRM2,
ARHGDIA, TRIM8, ACOT13, GNA15, GABRG3, LRG1, DNM1, ARSL, CLEC4M, PHIP, ATP7B, SRA1, ONECUT2, MAFG, HACD2, CHDH, PDHX, EDN2, ATP1B1, STING1, CTSA, BRDT, HSF1, NGDN, SSTR2,
SMARCD3, HCN4, AIRE, TMSB4X, PRRX1, PLCE1, CHPT1, SMPDL3B, MASP2, TF, COL5A3, TRPM4, OAS2, GJD2, CFI, PPP3CA, BLOC1S1, TM7SF2, EHD2, GLA, OBP2A, FOXC1, CRHBP, F2RL3, PPP1R12A,
SLC22A6, GABRA2, LARS2, AKR1D1, BCL10, PACC1, HDAC10, ALAS1, ACKR4, HLA-E, COL5A2, NPB, UBE2I, ALPK2, AHNAK, NCOA4, MAP2, FBP2, UBE2K, MTHFD1L, PGAM5, RNH1, SLC26A3, LYRM1, DOT1L,
MBD2, SLC25A18, PNLIPRP1, PLXND1, EIF4EBP2, KAT8, SULT1A2, ATXN2L, PEX5, TOM1, TOMM70, LOC102723407, ACOT12, CISD2, COL12A1, TRAF3IP2, STS, ADORA3, RHOG, RAD50, C1QTNF4, CDH11, F2RL1, CSAD, DLD,
TNNT3, IL12RB1, GOT1, BTG2, COL14A1, PISD, SECISBP2, FLOT1, TFR2, MASP1, P2RX2, TULP2, SUZ12, ROBO1, NDC80, STX17, MRGPRD, CAMK2D, MYL12B, ETFA, PPID, CAMK2B, PMP2, OXSM, RND3,
WFIKKN2, NCK1, NOS1AP, SEMA4F, PHF6, PNP, ECE2, SCNN1B, DEFA5, HSD17B11, MCM6, SOCS6, CHST8, STARD4, PITX1, OR4P4, SSTR5, FABP9, ACOT7, AMY1C, SELENOT, LPAR6, ASL, LVRN, USF2,
BTC, AGTRAP, PGP, IFT81, GSTA3, HTN1, DVL2, HUWE1, SYTL4, SCO2, TAAR5, GDE1, PAX5, CRYAB, ASB4, SLC7A10, PLPP1, ATP10D, CCDC28B, SSPN, GRM2, PLAG1, HTRA2, ALDH1L1, EPDR1,
AP3S2, NDUFS8, SEPTIN9, SYT7, FEN1, CTNNA3, EFS, EHD3, ELF3, SUCLG1, NID1, EEA1, FITM1, ETS2, C4BPA, MYLK, SDCBP, IP6K2, SERPINA5, GNA13, CACNB2, ALYREF, PRMT5, SIGIRR, MAP3K13,
CD82, DOK5, MACROH2A1, CCP110, SPRED1, ECM1, TRPM6, NPBWR2, HECTD4, SLC16A10, SEMA3G, C2CD4B, TRIM54, CCL23, ABCD3, MAP3K3, KLK1, COX7C, TECR, SCNN1A, STEAP3, CELA3B, PGLYRP1, PPP1CB, RGS5,
SGPL1, PDE8B, PDE9A, ACSS3, P2RY14, ALAD, EN1, OR4S2, LRPPRC, CNTNAP2, EIF2A, ARAF, LTB4R2, CNTLN, SLC7A8, DCSTAMP, LTC4S, GRPR, RPL27A, PTPRB, KDM4C, PCNT, ACTN2, AADAC, AUP1,
OTC, JMJD6, EPX, SLIT1, RAB23, HTR5A, MSRB2, FXR1, HSD17B6, LETM1, TLN2, PZP, IFT140, LARS1, RGS8, DIAPH1, PNMT, HIBADH, SEC13, CCL3L1, GREM2, PYDC1, UNC119, SEC61A1, FBF1,
RAB5B, SNURF, HHIP, RASGRF1, SGCE, TALDO1, SERTAD2, MAZ, ZMPSTE24, DDR2, PNMA2, SEMA3D, SDS, YWHAE, POLG, DBT, SLC22A4, ANGPT4, TUBB2A, OR51E1, ADAM8, NFATC2IP, NDUFA13, DNM2, KHDRBS1,
SERPINB4, FLNB, CD3G, SLC5A12, ACP1, SOCS4, LAMA4, HOOK2, SUFU, MAEA, CTTN, SKOR1, CD1A, CCR8, ZBTB7B, ST6GAL1, SAR1B, ZNF569, UTRN, MLNR, NSF, AGXT2, ACSM1, NLRP7, MAPK6,
KCNK9, CHD8, LGR6, KCNJ1, DUSP4, SLC6A13, LPAR4, A1CF, PDLIM5, BTN1A1, RXFP2, RBMS1, SC5D, SLC47A2, MGST1, TANK, ZBED3, PTGFR, PML, SYT1, EPHA2, SCNN1G, SRI, NPS, UBE2S,
MED13L, RAB4A, MARCHF5, NDUFB5, CRK, NDUFA5, SCG5, CD46, CXADR, MS4A1, HNRNPK, WNK4, MYL9, ATP1A1, SPRY2, TEAD1, MS4A2, BRD3, TMPRSS15, TCN1, RDH10, COX10, ELAVL3, SAA2-SAA4, ALDOC,
ALDH1B1, ALKBH8, AP1S2, IKZF1, SMURF2, HOMER1, NUCLEOLIN, S100G, PARVB, HBG1, SELENON, SHANK2, HCAR3, LOXL1, IFT80, RABEP2, MARCO, KDSR, CCL15, GTPBP1, FAM3A, SND1, RETREG1, CAMKK1, MTHFD2,
ZAP70, RPS6KA5, PPRC1, LILRB2, TAGLN2, DCD, SCN9A, CYB5R3, OAS3, PDE11A, CLEC1B, ICAM3, CLCA1, ANKRD1, IFT122, CSE1L, COL4A5, E2F3, MIER1, CDC25A, SNAP29, EGR3, TRPM3, TICAM1, DIO1,
GLYAT, RDX, HOXC10, SPRY1, MACROD2, CALB2, ZNRF3, IL17B, PLXNA2, CR2, TIMELESS, ZCCHC4, BID, CNOT1, RHOT1, ZP3, AK2, CCR10, ZFAND6, COL4A4, AVPR1B, NOP53, JARID2, IL3RA, CNN1,
SULT1A4, TNFRSF13B, TMEM97, STK25, CLDN11, PCLAF, CCDC3, SUGP1, OR4C6, ZNF436, SEMA4D, GSDME, DEFA1B, ARL3, TRAF4, RAB3A, ZNF501, AAK1, PPP2R1A, ERO1B, NAT2, ZFP90, WNT2B, TUBB3, ZNF44,
SRRT, MMP28, MDFIC, MEDAG, CYP3A7, PRKAR2A, AQP12A, THOP1, ZNF629, DCLK1, PIAS1, HRK, ENSA, ATP8B1, WEE1, MSX1, WWOX, NAT8, ADGRL3, ZC3H10, GNPTAB, IFT52, HOXB5, TRIB2, UBASH3A,
SPON1, GAMT, CTSZ, GNPAT, SLC5A3, LIMK1, DDX3X, CDC25C, JCHAIN, BACH2, TNFRSF14, IL17D, SLC25A25, CIRBP, EGFL6, SCN1A, HDGF, GRIK2, TCN2, TCF12, GYG1, STOM, GPR183, IQGAP1, WWP1,
HTR1E, ACRV1, MT1A, KDM5A, CREB3L1, CTSH, P2RX1, KDM5B, MDM4, MFAP5, TMTC1, E2F4, GGT5, PTPRF, IRF2, CALM2, CHGB, KMT2D, PTPRJ, STARD3, FMO1, LMX1B, HCK, TNRC6A, MED23,
RPGR, OXGR1, FZD4, TOP2B, DDT, IFITM1, HPSE, NRL, ZMIZ1, ATP1A4, RRAD, CHRNA2, ADAM9, TAOK2, CDK8, ACSF3, NENF, ABCG4, UNC13B, RCOR1, HOXB13, SORBS2, TWSG1, SLC30A1, RNF43,
USP8, AOPEP, SCGB1A1, ZNF763, NOVA1, PHEX, SLC8B1, HCLS1, RGS11, PIEZO2, OLIG2, KMT5A, SLC13A3, CSF3R, ATP2A3, AIFM2, CD247, PPP1R14A, DLL3, PLK4, NDUFA6, HCFC1, PBX1, GPR151, GGCX,
AKAP6, INSRR, ZNF410, NFKBIE, PRKCSH, PITRM1, CIART, SLC30A7, FAR1, MEIS1, ANKRD55, ACY1, PHLDA2, GNB1, FBLN1, CC2D2A, MEOX2, OAT, RPS9, CHRM1, RNASE1, HLA-DRB5, IER3, SLC6A1, WIPI2,
ANO1, JCAD, TBX2, INF2, DAB2, TBXAS1, CDC20, RSPO2, BCAR1, ERCC2, UGT8, MAP3K12, PMS1, HIC1, PDE6B, FECH, ANXA3, ANGPTL5, ERLIN1, LTBP2, TRHDE, CD52, CCNB2, ZNF77, KCNJ13,
ITIH1, A1BG, PRMT7, DDX3Y, KDM1B, P2RY11, CD226, FOLH1, CDC16, TXLNA, PROC, ARR3, DHTKD1, LATS2, FBLN5, ASPH, HPR, TAFA5, KCNA1, FYCO1, VIL1, GRM1, TNFSF9, PDHB, REST,
NRXN2, KCNE2, ALDH4A1, IL4I1, IL27RA, GRID1, OTP, HESX1, PEBP1, NEK8, ATP1A2, CYLD, GPR4, TFF1, SLC1A1, CDK20, ABHD4, CSMD1, SEPHS2, SYNGAP1, FOXF1, RAB27B, INSM1, RGS10, FCN1,
TST, HAS1, THRAP3, CD1B, PDE1B, ASXL1, HOXA9, MKRN1, SLC19A2, ESX1, RXFP1, PAK1, AGXT, NCOA6, MAN1B1, TOX, DOK1, MEPE, TRIM31, NDUFA2, DMP1, CDK7, GATA5, MAPKAPK5, KIF7,
BTNL2, CGN, SBNO2, ELMO1, TXNRD3, WDR5, MAFK, MMP24, ID4, HOXA11, MUC16, RFX1, ALDH9A1, LGMN, CCNC, NPIPA1, MFAP2, ATG2A, IFIT2, SLC18A1, COX6A1, VAPB, NDUFV2, TFPI2, ABCC5,
CTNNA1, RAP1A, TXNL4B, AGPAT4, RBFOX2, SLC23A1, CRISP2, GOLGA2, LTBP3, YIPF2, COX6C, BMP8A, RTN4, HRH4, PTPRS, ACMSD, FRK, ART1, FXN, MPC1L, LCP1, CD180, FLOT2, SPNS1, SLC25A3,
NPHP3, JPH2, ANGPTL7, ATP1A3, NPSR1, ESS2, MAPK4, MBOAT2, NTSR2, SLC24A4, SLC5A5, TK2, MSLN, CYGB, NDUFAB1, DUSP8, ADAM19, SAMD4A, MST1, ATP6V0D2, SGCZ, POLRMT, ACOT9, SRGN, PSG5,
ALKBH7, ABCA4, PLXNA4, SLC39A1, CELF4, NDUFA10, PECR, PLA2R1, GSTK1, STARD8, FKBP1B, POU3F2, TRMT10A, RBP7, PPP1R9B, E2F2, STXBP3, C2, RDH5, FCER1A, EPHA6, ITGB7, TMEM201, USP30, COQ9,
LAMC1, PPP1CC, SLC34A1, ACSM2A, FOXJ1, FOXL2, SMARCA2, CLDN12, NLGN4X, ACSM2B, MAFF, PI15, COX6B1, UNG, LHX3, LSR, ANKRD26, PRH2, AZU1, GPR173, MYOZ1, B3GALNT1, C9orf72, SCAF1, LAMTOR5,
FKBP8, DLGAP2, MPC2, VAV3, TEAD4, CD53, RGS18, TRPM2, ZFAT, GDF7, GUCY1A1, ADRA2C, EPHA3, SPTBN1, KIF17, FSCN1, ACOT8, SLC25A11, TACR2, PLA2G12A, ERCC6, NRP2, YWHAB, RPS29, AQP6,
FCN3, MADCAM1, PLP1, CHAC1, GAA, ACTG1, FOXN1, UNC5B, BMPER, CACNA2D1, PSAP, ACSM5, FAF2, GSTM4, ADTRP, ADCY2, RASGRP1, ZFPM2, GPR15, BDH2, ROBO2, CACNA1B, CNNM2, ADCY1, C8B,
KCNK16, VPS4A, NDUFC2, ZUP1, APOO, MAF1, MS4A6A, ATG4C, SCARA5, AFF4, PPAN-P2RY11, CAPNS1, ZNF664, SNAP47, C1QTNF2, HTRA1, KCTD10, STEAP1, SPN, ZC3HC1, SLC44A1, KRT20, ADCY4, LSAMP, ILDR2,
SLC6A11, CSF2RA, CD22, PRMT6, VANGL2, ATR, PTPRA, PLB1, BPI, PTPN7, MST1R, TOMM22, ATOH1, SLC2A11, ATG9A, SIX3, ATP5F1C, ARL6, SORCS2, AKR1A1, LONP2, CLEC16A, GPR27, CORT, EPB41,
POLD1, PSPH, CHCHD3, EXT1, CTNND1, REPIN1, KAT6A, H2BC1, ISYNA1, SALL1, BMX, SPON2, DEFB103A, HSDL2, GJB6, DAPK2, DHX9, ALOX15B, RHOB, NDUFB9, SLCO4A1, PNPLA4, RGS17, RGS14, USH2A,
UBE2N, CD6, SMOC2, BCL2L13, CCL14, CD248, MAPK15, MOXD1, CBY1, LIM2, NDUFS7, KCTD17, LTBP1, DYSF, CYC1, ALKAL2, TNKS2, SYPL2, AK1, KRT76, CNOT6L, GPR21, PDIA6, SUMO4, MAML1,
ULK4, SETMAR, STOX1, WNT9A, CLCF1, SLC2A13, SLC25A13, KIF3B, MRAS, TBC1D7, RO60, ITGA7, ACOXL, GYPC, DACH1, IMPDH2, PLCB3, ARID1B, SLC4A1, DSC3, PAQR3, IFT54, MAGED1, ADAM33, CARD14,
P2RY4, SLC12A8, PAF1, SUOX, RTL10, NR6A1, FOXE1, RGS19, MECOM, SMOX, ANXA6, OTX2, MED15, ADGRG1, SPARCL1, PCCA, BMP10, INSL6, NUMBL, MCIDAS, ADAM28, SLC46A1, RGS21, FZD7, RHOC,
SLC30A5, PEX2, AASS, SH3BP5, PKD2L1, USP2, IGBP1, FXR2, DOCK5, CAMKMT, SULF2, RAD21, ADH6, DRAM1, OSBPL5, CACNA1S, SYVN1, HTR3B, VDAC3, NID2, SLC35B4, DAB2IP, DNAJC1, TCF7L1, SDHAF3,
GGCT, IRF6, TMPRSS4, AADAT, RGS12, DHRS3, EFNA1, TIAM1, TBX19, EXO1, PLVAP, NLK, NEUROG1, EXOSC1, GSTM5, GFRA1, DPP7, PRPH2, PLA2G4C, C11orf65, PLOD2, GALNT10, GRIK5, CD3D, SEC16A,
SMOC1, ASTN2, DOCK2, FAAH2, IFT57, MYL6, ACVRL1, RAB2A, DMGDH, SMARCA5, ATP5PB, GPR65, LRP4, WAS, EXOC6, FOXD3, ATP5PD, ATP5F1E, CASQ1, MAP2K2, GYPB, SHC2, LDHAL6B, TCAP, PLA2G4E,
SLC12A5, USP14, DSP, HNRNPD, COX8A, RPS5, VGLL1, MARCHF1, CALM1, ALDH3A1, NEK9, TGM1, GABRA1, CD14, LRBA, DEPP1, AGPS, OR4M1, TPMT, SIGLEC5, GPR158, ATP2B4, SV2A, EMCN, DAO,
FAM107B, RPL22, HEYL, ATP5ME, RMDN3, TNFRSF21, IVD, AKR1C4, PABPC1, NUCB1, DECR2, NDUFA1, TINF2, RASAL2, SELENOH, H2BC4, NLGN1, ME3, COL11A2, EPHB4, SLC15A2, RPS19BP1, BHLHE22, GP9, DPYSL2,
SLC39A13, MOGAT3, DDR1, RYR3, BIK, TNFRSF17, DKC1, PRSS57, TNNI2, ELAVL4, MSH3, H2BC5, APEH, TRAF5, IL12RB2, BARX1, NECTIN2, CASQ2, TPSAB1, SLC23A2, TAGLN3, MYOZ2, MVP, ATRX, GRK1,
GSTT2B, PAPSS2, MICB, RGS20, PIM2, ZBTB20, COX17, VAMP7, PARP9, METTL5, NADK2, CALHM1, PRKG2, PARN, NR2F6, SSTR1, TOP1, NFIX, UBA1, CARD8, SLC19A3, GORASP2, ABCC9, SEMA3F, RPL10A,
TPCN1, RAP1B, DUSP28, TBX18, SIX1, PELI1, HIPK2, CENPV, TSC22D4, SLC5A10, DEFA1, ZSCAN1, MZF1, CEP83, ETHE1, FZD8, BARD1, SOX18, GGA1, PHYH, MSRB3, AFF1, DUSP11, COBL, CYB5R4,
FAM3B, CYFIP2, EEF1A2, SNCG, DHH, NEDD8, IFT38, CIB1, LHB, RDH16, RNF41, PDE1C, GYG2, EFNB1, ILF3, HOXA3, RGS13, HHAT, NRGN, CYP4B1, CCT4, CD79A, HIVEP2, WDR19, SH2D1B,
FANCL, KLF1, GAB2, PRAP1, STX3, RAP2A, NF2, CD93, PEX7, APMAP, TNNC2, SATB2, SLC13A1, BAG1, SGIP1, MYL4, VEZF1, CCNG1, SLC17A8, EXT2, MAML3, HTATIP2, PIN4, SBK1, EXOC4,
SMARCD1, SPAM1, PTPRO, GOLM1, ITGB4, FGF12, SLC19A1, EXOC7, ZFP36L1, MTA1, OSBPL9, SLC5A9, FASTK, KIF6, ASCL2, PGAM4, SCGN, CUL2, NGEF, DAG1, COL9A3, NOTUM, KCNA2, TP63, PDE7A,
NSD1, SEMA7A, RAB7A, GRM7, TRDN, ADAMTSL3, EFNA3, TTC39B, EIF2AK1, TAS2R5, GAS7, TAMM41, UTY, RGCC, GRAP2, ANXA4, NDRG1, SRM, PTPN13, MARK3, HOPX, ADAM23, ISCU, RTN3, EHD1,
ISM1, TRIM13, OPLAH, RPL27, PRM2, AK4, DNAJB11, CNOT6, PPM1D, GPR88, LAMA2, IARS1, PAM, G3BP1, FERMT2, GRIA3, ZFAND3, TSC22D1, CUL5, PSME3, PPT1, NEIL3, PIAS4, RDH12, SULT1A3,
RAB1A, GNAI1, ADGRB3, USP6, LPCAT4, EPHA4, KDM2B, SLC11A1, TP53INP2, SLC22A9, MUC6, CRLF2, RASAL1, TUBA4A, INPP4B, RECK, STARD10, ATOX1, KHSRP, CPPED1, ARC, PSMB9, XRCC5, GLDC, SLC25A37,
KRTCAP3, MAS1, HIPK3, KREMEN1, LDHAL6A, CDKN2C, MIOX, MNX1, TMEM163, VAV2, TRIM24, CCNE2, PEX19, CAMK1, CD177, MMP15, NDUFB3, CRX, GADL1, NEU1, TAOK3, CD1E, TAPBP, ITGA9, KLK6,
NEDD9, MARCKS, FZD9, FGL2, MTDH, OCRL, DFFB, IQCB1, GZMM, DUSP2, CDH23, PRSS8, KCTD1, CSTB, METTL21C, CLCN2, KLRC2, IFNLR1, STXBP1, LEPROTL1, ST3GAL4, PRH1, KIF24, RPS13, CNGA1,
CAPN3, CASTOR1, OXA1L, LDAH, CUL4A, C6, CD70, GLYATL1, REEP5, PGM1, TUBB4B, SRR, RPL11, PLPPR3, TICAM2, SGCG, WWP2, PTGES3, CYP2A7, DHX15, CTNNA2, MATN1, ACBD7, BCAP31, LANCL2,
TAX1BP1, TERF2, RPLP1, PCOLCE, AFDN, SELENOV, PCIF1, MX2, LITAF, HS6ST1, SLC6A12, MT1G, MMP16, DYNC2H1, TNIP1, DUSP14, EHBP1, FCER2, HOXC4, FBN2, HES5, DAZL, CHAD, TNFRSF8, SLC30A4,
CYP2A13, PRKCH, FOXK1, BCL11B, CHST11, LZTR1, CUX2, WDR35, SPTA1, KLK11, C6orf15, KDM5D, HLA-DPA1, KCNIP2, TBL1XR1, LAMTOR1, GTF2IRD1, CLDN14, SPRED2, RPL4, GRIN1, KRT17, QSOX1, LRRC8B, HLF,
FRMD6, FGFRL1, CHRD, WNT9B, RIN3, PLA2G12B, STXBP5L, SLC44A4, HEPH, CDH3, RPS3, BNC2, GPR31, FOXP4, SCARF1, TTI1, PLA2G15, SLC43A2, SELENOW, INHA, TMEM216, FN3K, FOXD1, PAK4, NLGN2,
FHDC1, NLRP4, PLEC, CALCB, GSS, PCCB, SHROOM3, TRARG1, PVR, CSNK2B, ACKR5, PNPT1, GPCPD1, IFI30, ADARB1, PBK, NUMB, NXN, ACAD9, NDUFB2, CDK5R1, SLC44A2, SENP6, SLC5A6, NEO1,
GANAB, SPNS2, DYNLL1, PRDM4, AMACR, SAV1, NDST1, OR2Y1, BST2, MTFP1, PLCD1, FHIT, PTPN9, TPM2, FUCA1, SDHAF2, CLEC3B, GET1, TUBA1B, HS6ST3, ZNF274, KLK2, ADARB2, ANKH, CAB39L,
ATG4D, NDUFA8, SGK3, INHBC, CLTC, GRIK1, NPTX2, SLC39A6, CDX1, GREB1, LSP1, MIGA2, CHRNA4, KRT1, SLC7A2, CCBE1, COL6A6, RPS27A, SQOR, KCNA4, ERH, TFAP2C, FAT4, GRM4, RHD,
WWTR1, MBNL1, MAX, LAMA1, GGH, CENPF, SLC5A7, GNAI2, NFIC, GPR146, ABCB5, DENND1B, MUC13, TPK1, SOX11, XPNPEP2, GDF6, NTM, ATP5MG, GNL3, ARHGEF7, CAVIN2, SLC6A15, WDFY3, CELSR1,
CDC25B, FAM3C, ST13, MS4A3, PIM3, KCNN2, PHF8, IFI44, DOC2B, KRT10, LGALS2, MPL, FBLN2, COL16A1, GJB2, FDX1, PEX6, DPP3, CITED4, SLC25A31, RPIA, INPP5K, TPCN2, COX7A2, CKAP2,
MGRN1, MSI1, NEUROG2, PALLD, SCRIB, NDE1, MAML2, NPAS4, NMRK2, ETV4, MYBL2, PPM1A, MRC2, CD244, ERMAP, CEP350, SMYD3, AMDHD1, AP1G1, DSC2, SUCO, GRM8, CHD4, MYOC, CNOT3,
NECTIN1, INMT, GNPDA1, MICU2, MID1IP1, HOMER2, SMN1, CBLN1, UQCC1, ADI1, ASIC3, H2BC9, ITCH, CYSLTR2, PHLDA1, SLC39A7, MFAP4, OSBPL3, SCN2A, ACTG2, H2BC3, FANCB, PIAS3, SLC16A6, GAN,
CRBN, LRRC8D, RING1, CHRNA1, LY75, TAF1, KCTD8, VPS26A, FLII, ZNF467, CNTN4, ADGRG3, ROS1, B9D2, PREB, HTR4, CDCP1, ARHGEF11, MADD, CNOT7, NLGN3, EED, LIN7C, VAPA, CDR2,
BTN3A2, ABCC6, INO80E, GM2A, APH1A, H2BC12, IL21R, LY75-CD302, RRAS, NXPH1, ARHGEF3, IZUMO1, PLN, H2BC15, H2BC18, ACTN1, RYK, DAPK3, CEBPE, PIP4K2B, GNB5, MSRB1, IFI27, SHKBP1, SGCD,
BHMT2, SLC22A13, HACD1, SERPINB3, KLHL42, PDXDC1, LCN1, GNA14, DBN1, NOVA2, DCDC2, CLDN8, APOBEC3C, CEACAM6, OR51E2, PAXIP1, ALAS2, TSHZ1, OLIG1, AWAT2, SMC3, CNMD, HOXA2, EWSR1, ITLN2,
APOL6, NDUFA3, PLA2G3, LAMB1, SLC35F3, MCF2L, ITGAD, TRIM3, CRISPLD2, SDF2L1, EHF, DDX5, KCNJ3, KLF16, GPR139, KYAT3, HSPB8, UQCR10, DNM3, HABP2, IL36A, TLE1, EMP1, KDM4D, PREX1,
FCN2, CLCN3, MMP25, KLHL32, SYNJ2, TUBB2B, TLE7, KIAA0753, KCNJ6, RNF213, H2BC13, CPN1, LIAS, ITGB6, HK3, BRWD3, PSMD6, ZP4, IL17RD, ATG9B, HOXC6, FGGY, PDXK, MAP3K10, CLTCL1,
ITPK1, ARF4, RAB34, PXYLP1, DNAH10, MPZL2, NELL1, PTGER2, PPP1R10, PPA1, P2RX6, TMEM182, SLC2A10, ANKRD11, MRS2, ADGRB1, XRN1, TUBA1C, EMD, THNSL2, RPS21, EMX1, MYCL, UQCRH, CBR3,
GJB1, MPEG1, PDE1A, GPSM1, SERPINB5, TTBK2, SMTN, GALM, CPLX1, PPP4C, TBL1Y, USP9X, ITGB5, PLS1, GRM3, SLC67A1, RALGDS, NLN, RIMS2, TAL1, OASL, GBP5, ATP5F1D, MKNK1, HTR1F,
OTUB1, CASS4, B4GALT5, GCM1, EIF3H, NPNT, PRKCG, CHRDL1, ATF7, SLC39A9, LSM2, PPP1R15B, DDX17, NIN, PRMT2, PDE2A, TBPL1, IRX2, R3HDML, ADAMTS12, TUBA1A, PFN4, LHX2, GRIA4, PAQR7,
PARP4, FAF1, ERAP1, SPDEF, MAP3K4, ZBTB38, PHKA2, FAH, OPCML, PNPLA1, IL21, IZUMO1R, IMMP2L, ADCY7, SLC34A3, KIF11, PRG2, CORO1A, PELI3, GPR37, STN1, TAAR2, ZNF143, CSF2RB, RPRM,
TXNDC12, MPP3, RYBP, ZNF638, ASIC2, H2BC14, CHRM4, CD8B, UBE2C, RAB14, MYRF, SLCO3A1, SYNJ1, H2BC17, MTLN, MT1X, RNF145, LGALS8, NEB, SYNPO2L, PIGC, DEPDC5, GPM6A, ADD3, STMN2,
DYNC1I2, IFT46, PFN3, PEX11G, RRP8, COL9A2, CBX8, GNA11, TOMM7, DERL3, ADAMTSL5, NEK2, RNF39, LILRB4, PRELP, FBXL2, BTN3A3, GAPDHS, ZSWIM2, DLX2, SPOP, SSU72, METTL15, HAPLN1, ABI3,
MALT1, ACSM4, RCC1, EIF3F, ARID5A, ABHD16A, BTLA, LDHD, COL4A6, AOAH, KLC1, DYNLT1, DMRT2, MTUS1, CDH15, ESYT3, ALPK1, THEM4, PADI2, GSX1, AKAP12, PDE6D, PDE4C, PLPPR4, MYMK,
MYCBP2, ATP6V0A2, DUSP22, TENM2, CAD, OSBPL2, SCG2, KLF12, LIPM, B4GALT6, ERRFI1, H2BC11, RAPGEF1, TAAR6, LHX1, FTSJ1, RBM3, NINJ1, KHDRBS3, CXCL17, SLC1A4, HOXC13, GGA3, TMEM258, CFAP126,
C8A, KDM2A, BTNL3, MAP4K3, PLP2, SLC30A9, HES6, OR7D4, ADGRG6, SLC4A2, PTPN5, ORMDL1, EN2, PARP10, ATF1, CFAP20, LRRC8C, LAT, MAP3K14, AMIGO1, PAOX, UBB, SH3RF1, SLC16A13, OPN3,
SEC62, PANK3, SIAH2, CLEC4C, OTUB2, GALK1, HARS2, AGPAT5, MED14, ATP2B2, H1-2, H2BW1, GPR68, ALDH5A1, F12, XPA, SEC24B, PACS1, ST14, NRN1, LTBP4, ASZ1, ADD2, H2BW2, SSX2IP,
SP100, CRELD2, PBX4, PLK2, SLC20A1, TNFSF13, CFHR1, NDUFS5, PEX3, APOL3, EPS15, MRAP, BTN2A1, FOLR3, DPEP1, NDRG4, ACER3, GSDMC, GABBR1, CYTH3, ZDHHC23, SORCS3, DUSP16, STXBP5, ZYX,
NFYA, SIAH1, CLPTM1L, NRTN, CTHRC1, RFK, MS4A4A, ST3GAL5, CDKL5, NGB, PSMB10, SLC25A22, ACAD8, ITIH2, ACTRT2, RPH3AL, THSD7A, PELI2, MNDA, CEP120, GRIN3B, WFDC2, BTNL8, ACSF2, BRD7,
CALD1, SGCA, SLCO4C1, NKX3-1, WIPF1, PATJ, H1-3, REG1A, HSPA1L, DIRAS3, ARX, MARCHF8, S100A11, BTN2A2, LAT2, UROD, FABP12, WDR59, GGA2, RAN, CBX5, TNP1, PSMD4, NOP2, RNF5,
EIF6, TMEM120B, FA2H, PEA15, MYO5A, PLAAT1, URI1, RPL7, GAB1, FZD6, PLXNA1, KCNMB1, TAS2R4, RAB35, RHCE, MYLK3, IFRD1, DHPS, MXD3, UBR5, ATG4A, CHD1, STX6, CNOT2, NSD2,
MPHOSPH9, TAAR9, CLIC4, NDUFA12, ROR2, MCTP2, REEP2, IDH3B, MYO1G, SLC43A1, TNFSF18, PTPRU, SOCS5, HSPA12A, PDC, PRDM9, AUTS2, ZNF217, GIT1, RTN4R, SUSD2, HGS, SLC2A4RG, SIX2, CRYM,
MKNK2, FHL1, DLG2, DGKA, AFMID, LILRB1, FGD1, IFT22, PCDH11X, CMC2, FUT3, DNAJA1, EIF4G2, FDXR, FAR2, MYH7B, DCP2, COPS5, BAIAP2, CYP2S1, SLC17A4, BUB1, RBM4, SERPINA10, CYB5R1,
FBXL19, SORBS3, IGLL5, CREB3L2, UBE2G2, NIPBL, LETMD1, PIK3C2G, UBE2V1, ENPP3, CYP26C1, GJC1, PROM2, MTAP, SLC28A3, TERF2IP, MAG, GTF2I, CSNK2A1, STRA8, DSG2, BICC1, FMO5, MIA3, FADS3,
HIBCH, MAP1LC3C, CNTN1, CLDN15, BLCAP, BMERB1, PCDH15, EDA2R, CTNS, TAS2R14, IFI6, STK3, ESPN, NEU3, ARMC5, PLA2G2F, UBE2L3, GPD1L, USP25, TRPS1, LY6E, CTSF, USP18, DUSP26, MELK,
MAD1L1, CD151, AKAP5, CD300LG, SLC9A2, PNPLA6, PDCD6IP, ODF1, SSR1, MECR, TRIM44, NKG7, MNT, CLDN18, TGIF1, MARCHF6, REG1B, CLMP, GALNT18, SAGE1, RALBP1, FANCC, PLD3, SETD5, GABRG1,
LYPLA2, MSI2, AKAP13, PTPRT, SLAMF7, CLSTN3, MCUR1, CEP89, CES4A, TWNK, MRLN, HOXB8, DPPA3, NSMF, NKX3-2, IL36B, SH3GLB1, ALDH1L2, FNIP2, STARD5, ZPLD1, MYL7, SLC30A2, LIMA1, TTK,
PRR5L, VPS35, ADAMTS14, UNC13A, ATXN1, FOXL1, VPS52, PTPN3, SUN1, PPP1R3G, SLC30A3, EYS, SLFN12, SLC25A12, KCNQ5, NFIB, HSD17B14, COX15, SARDH, ZDHHC4, SMARCA1, COL13A1, TPT1, SMPD4, OR4D2,
SYNE2, PLA2G4B, PLA2G4D, COQ2, REG4, OR2L13, SNED1, FATE1, EBF3, CGA, MMP19, SDC2, ERAP2, SMDT1, MCCC2, ELF5, WASL, B9D1, PPL, NDUFB7, EIF5, EEFSEC, SLC41A1, H1-8, PSMB5,
NOBOX, CHMP2A, CSPG4, BLVRB, HAS3, RPLP2, ATE1, PSMA6, ICA1, PSME1, BLNK, PLCD3, F13B, ARL13A, MAPKAPK3, RAD51C, EDIL3, RNF2, SHB, VAMP4, AIFM1, ZC3H4, TAS2R16, PLEKHM1, SLC16A8,
OSGIN1, BRSK1, SFPQ, GRAMD2B, CDHR3, SFN, EPN2, PSMC4, COL6A5, DST, BTNL9, PTPRZ1, CYB5R2, TMEM185A, RBM20, STARD13, NCAPG, PORCN, PTK6, CEP97, TUBB1, PTTG1, CLEC6A, KRT16, GPR45,
GPHN, KYAT1, PSMD2, EIF3C, NXF1, DGKZ, IKZF3, ETFB, EFNA2, IL17RE, CNTN5, TSPOAP1, KANSL1, FCGBP, DSG1, TACSTD2, C1QL4, TBCE, GBP2, WARS1, CDH12, CAMTA1, OGFOD1, UGGT1, CRISP3,
GDA, EXOC3L2, KRR1, PUM2, CLSTN2, BAZ1B, C7, NKAP, NDUFB10, USP19, ULK3, ZHX2, ADIRF, LCP2, HMMR, SENP3, MUSK, HYAL2, SLC25A15, TAB3, ABHD15, DNAL1, AMOT, GBP1, ODF2,
FANCD2, MYO7A, BTN3A1, TBC1D8, BATF3, ATP5MC3, SERPINB10, STT3A, IPO8, NR2E1, ATRAID, SLC9C1, ARHGDIB, MXRA8, CCL16, CST7, LRRFIP1, THEM5, IQCK, MYH10, PHF12, SNCAIP, PTDSS1, PXMP2, SPAG9,
MYH8, TIA1, RAB6A, TGFB1I1, DGKQ, PTK7, GCDH, MBD4, GMPR, VPS13C, QPCT, KCNJ10, NEXN, IL1RAPL1, RGMA, ELOB, PGM2, COQ7, SFTPC, KAT6B, AFF3, PLA2G4F, NDUFA11, B4GALT1, DTNBP1,
DNASE2, FAT2, ARL2, KLK4, GTF3A, KIAA0586, POU2F1, PTPMT1, TYMP, EPHA5, KCNN1, PLGRKT, HVCN1, RPL30, ELF2, DPP6, PDSS1, C1QBP, CBX1, TPSB2, CNTN2, ETV6, ARFIP2, SPIC, POU2AF1,
EMX2, KDM7A, NEK4, SCN3A, EXOC3, S100A7A, SIGLEC7, TBR1, CD160, TAF8, KMT5C, KIF22, QKI, LRRC8E, MLLT3, CRLF1, TFEC, KPNA2, IPO7, TTC4, CARD16, ATP6V1H, CD7, ADAM30, XKR6,
PDSS2, GPC6, AGAP2, FEZF1, DOCK6, ZBTB46, SMARCD2, MED28, CUL7, LAMA5, FMO4, MALRD1, SATB1, ITGB8, ARFRP1, COL17A1, ESYT1, GRK6, CSTA, STBD1, TRIM27, FGF11, NLRP10, NAGS, UPK3B,
CPED1, EDAR, SLC24A5, LRIG1, MANBA, NCK2, ARHGEF12, GPR26, CROCC, KALRN, PNPLA7, ZNF521, PLCL1, UGDH, ZNF80, RIMS1, SLC24A3, HOXD13, SLC25A47, SEMA6D, MCM3, MACO1, LCN8, IVL, DPF3,
KIR2DL1, GIPC1, GRK3, BPIFB4, PSMD9, GCC1, RLN2, NBEA, CISD3, PAPOLA, PTGR1, UNC93B1, CLK1, LCOR, PCBP1, DEXI, KCNC1, CMYA5, TUBB4A, GLCCI1, ZNF746, VASH1, DAZ1, APRT, PPP1R3E,
NEFH, KAT7, GYPE, PLXDC2, TCERG1L, SPTAN1, NAT10, IFNE, LAMC2, PCLO, TRIP10, MAGI2, ZKSCAN7, ABCD2, ISX, MAP3K9, MUC20, PCYOX1, SSBP1, ATP2B3, PAPOLG, ITGA3, SLC36A1, EBF4, GNG7,
MGST3, PGM3, UXT, RPS3A, TCP1, LIPJ, MTF1, PARD3, ITPKB, SCN8A, TNFAIP2, HYAL1, IL22RA2, SUCLA2, CD300E, TPTEP2-CSNK1E, CST4, TUBA8, SMARCB1, GABRA4, SRSF6, GABRB2, FRMD4A, USP45, AHCYL2
